# Esophagus_Hu05_33genes

Organism: Homo sapiens
Source: GeneSigDB
Tissue: Esophagus
Study organism: Human
Platform: Affymetrix SNP chips
Source paper: PMID 15805246, Table31

Table 3. Summary of SNPs and genes identified through whole genome association study using 10K chip

Genes (28):
XDH, FLACC1, PALM2AKAP2, RUBCNL, PGLYRP2, PKP4, UBE2E2, SLC9A9, PIK3C3, SLFN11, EPHB1, SGCD, ACYP2, LINGO2, MYH3, PSD3, GPR158, ABCA4, DNAH8, SYNE1, MTCL1, GALNT13, EPG5, PLCB1, DTL,
KDM4C, GRIN3A, PACSIN1
